Bone Marrow-L1-Dendritic Cell
Homo sapiens, Enrichr library Azimuth 2023

Set type: marker genes of a cell type
Resource: https://azimuth.hubmapconsortium.org/

Genes (9):
- LILRA4 (leukocyte immunoglobulin like receptor A4)
- CLEC10A (C-type lectin domain containing 10A)
- SHD (Src homology 2 domain containing transforming protein D)
- DNASE1L3 (deoxyribonuclease 1L3)
- ENHO (energy homeostasis associated)
- SCN9A (sodium voltage-gated channel alpha subunit 9)
- PROC (protein C, inactivator of coagulation factors Va and VIIIa)
- SCT (secretin)
- PPM1J (protein phosphatase, Mg2+/Mn2+ dependent 1J)
